Organism: Homo sapiens
Source: CellMarker 2.0
Tissue: Spleen
Condition: Colorectal Cancer

Marker genes (2):
- SEIL: experiment (PMID 31610266)
- CD27 (CD27 molecule): experiment (PMID 31610266)

Cell type: Effector T(Teff) cell, Spleen, Colorectal Cancer
Cell Ontology: CL:0000911
Papers: Single-cell transcriptome analysis reveals tumor immune microenvironment heterogenicity and granulocytes enrichment in colorectal cancer liver metastases. Cancer letters 2019 (PMID 31610266)
